# regulation of cardioblast proliferation

Organism: Homo sapiens
Source: Harmonizome dataset GO Biological Process Annotations 2015
Set type: biological process

Any process that modulates the frequency, rate or extent of cardioblast proliferation. A cardioblast is a cardiac precursor cell. It is a cell that has been committed to a cardiac fate, but will undergo more cell division rather than terminally differentiating. (Gene Ontology, GO_0003264)

Genes (8):
- CTNNB1 (catenin beta 1)
- EYA1 (EYA transcriptional coactivator and phosphatase 1)
- HAND2 (heart and neural crest derivatives expressed 2)
- HES1 (hes family bHLH transcription factor 1)
- ISL1 (ISL LIM homeobox 1)
- SIX1 (SIX homeobox 1)
- TBX1 (T-box transcription factor 1)
- TBX5 (T-box transcription factor 5)

Link: http://amigo.geneontology.org/amigo/term/GO:0003264
